ENCLOMIPHENE
Homo sapiens, DGIdb

Targets (5):
- PPARD (peroxisome proliferator activated receptor delta): DTC
- KDM4A (lysine demethylase 4A): DTC
- ATXN2 (ataxin 2): DTC
- GLP1R (glucagon like peptide 1 receptor): DTC
- ESR1 (estrogen receptor 1): modulator; ChEMBL
